Organism: Xenopus laevis
Source: Alliance of Genome Resources disease annotations
Evidence codes: IEA electronic annotation

Associated genes (2):
- cox4i1.L (cytochrome c oxidase subunit IV isoform 1 L homeolog): implicated via orthology, IEA based on COX4I1 (Hsa)
- cox4i1.S (cytochrome c oxidase subunit IV isoform 1 S homeolog): implicated via orthology, IEA based on COX4I1 (Hsa)

Disease: mitochondrial complex IV deficiency nuclear type 16
A COX deficiency, benign infantile mitochondrial myopathy that has material basis in homozygous mutation in the COX4I1 gene on chromosome 16q24.1.
Identifier: DOID:0070501
Synonyms: COX4I1-RELATED CONDITION; MC4DN16
Parent terms: is a autosomal recessive disease; is a COX deficiency, benign infantile mitochondrial myopathy
